Organism: Homo sapiens
Source: Rat Genome Database disease ontology annotations
Evidence codes: ISS sequence or structural similarity

Genes annotated directly (1):
- PKHD1 (PKHD1 ciliary IPT domain containing fibrocystin/polyductin): ISS from MouseDO

Disease: Caroli syndrome
A syndrome that is characterized by the presence of associated congenital hepatic fibrosis and that is associated with autosomal recessive polycystic kidney disease.
Identifier: DOID:0081394
Synonyms: Caroli's syndrome
Parent terms: is a autosomal recessive disease; is a syndrome; is a hepatic vascular disease; is a bile duct disease; is a vein disease
